adult head capsule
Drosophila melanogaster, Alliance of Genome Resources curated wild-type expression

The fused, compact cephalic plates that comprise the adult head, excluding the eyes, antennae and mouthparts.

Identifier: FBbt:00004482
Synonyms: capsula
Parent terms: is a region of integument; is a ventral ectoderm derivative; part of adult external head
Child terms with annotated genes: ptilinum (1); frons (1); gena (4); rostral membrane (1); vertex (36)

Genes expressed here (6):
- hth (homothorax): (third instar larval stage, in situ reporter) PMID:9450936; (third instar larval stage, immunohistochemistry) PMID:9450936; 3 more
- Optix (optix): (adult stage, in situ reporter) PMID:26160900
- per (period): (adult stage, in situ reporter) PMID:10842219
- tim (timeless): (adult stage, in situ reporter) PMID:10842219
- ct (cut): (larval stage, immunohistochemistry) PMID:17014842
- Ten-m (Tenascin major): (wandering third instar larval stage, immunohistochemistry) PMID:9142491

Further genes annotated to more specific terms (37):
inaC, slp1, trp, boss, Cpn, ato, Fas2, elav, trol, dsx, dve, Nrg, SERCA, Arr1, norpA, gl, ttk, mir-210, kek1, Nrt, oc, neur, Galphaq, mthl10, Oct-TyrR,
Xport-A, Rh2, Cds, mthl8, Nup205, so, Eaat2, rdgC, inaD, js, Cyp4d21, Crys
